# Pulmonary arterial hypertension

Organism: Homo sapiens
Source: miEAA, MNDR precursor

microRNAs (18):
- hsa-mir-424
- hsa-mir-206
- hsa-mir-126
- hsa-mir-27b
- hsa-mir-656
- hsa-mir-150
- hsa-mir-29a
- hsa-mir-145
- hsa-mir-140
- hsa-mir-21
- hsa-mir-214
- hsa-mir-194-1
- hsa-mir-138-2
- hsa-mir-204
- hsa-mir-503
- hsa-mir-199a-1
- hsa-mir-223
- hsa-mir-26b
